Organism: Schizosaccharomyces pombe
Source: PomBase single-locus phenotype annotations

Genes whose perturbation gives this phenotype (1):
- mto1 (gamma tubulin complex linker Mto1): mto1delta (deletion, microscopy) PMID:21444751

Phenotype: dynamic microtubule minus ends in interphase bundles
A microtubule cytoskeleton phenotype observed during mitotic interphase in which the microtubule minus ends are dynamic (they alternate between growth and shrinkage phases).
Identifier: FYPO:0008006
Parent terms: is a abnormal microtubule dynamics during vegetative growth
